# inner cell mass cell differentiation

Organism: Canis lupus familiaris
Source: Gene Ontology annotations
Aspect: biological process
Evidence codes: IEA electronic annotation

The process in which a relatively unspecialized cell acquires specialized features of an inner cell mass cell.

Genes annotated directly (1):
- TFAP2C (transcription factor AP-2 gamma): involved in, IEA

Identifier: GO:0001826
Parent terms: is a cell differentiation; part of blastocyst formation
